Organism: Rattus norvegicus
Source: Gene Ontology annotations
Aspect: biological process
Evidence codes: IEA electronic annotation; ISO sequence orthology; ISS sequence or structural similarity

Genes annotated directly (2):
- Nupr1 (nuclear protein 1, transcriptional regulator): involved in, ISS; IEA
- Wdr13 (WD repeat domain 13): acts upstream of or within, ISO

GO term: negative regulation of type B pancreatic cell proliferation
Any process that stops, prevents or reduces the frequency, rate or extent of type B pancreatic cell proliferation.
Identifier: GO:1904691
Synonyms: down regulation of pancreatic B cell proliferation; down regulation of pancreatic beta cell proliferation; down regulation of type B pancreatic cell proliferation; down-regulation of pancreatic B cell proliferation; down-regulation of pancreatic beta cell proliferation; down-regulation of type B pancreatic cell proliferation
Parent terms: is a negative regulation of epithelial cell proliferation; is a regulation of type B pancreatic cell proliferation
Regulates: negatively regulates type B pancreatic cell proliferation
